GRK7 (G protein-coupled receptor kinase 7)
Homo sapiens, KEA3, NetworKIN library

Content: substrates predicted by NetworKIN

Predicted substrates (15):
- ADRB1 (adrenoceptor beta 1)
- RAB13 (RAB13, member RAS oncogene family)
- ADRB2 (adrenoceptor beta 2)
- GRK1 (G protein-coupled receptor kinase 1)
- RHO (rhodopsin)
- RAB8A (RAB8A, member RAS oncogene family)
- CCR7 (C-C motif chemokine receptor 7)
- NR2E3 (nuclear receptor subfamily 2 group E member 3)
- CXCR2 (C-X-C motif chemokine receptor 2)
- CCR10 (C-C motif chemokine receptor 10)
- CCR1 (C-C motif chemokine receptor 1)
- PRKAR2A (protein kinase cAMP-dependent type II regulatory subunit alpha)
- F2R (coagulation factor II thrombin receptor)
- GRK7 (G protein-coupled receptor kinase 7)
- CCR5 (C-C motif chemokine receptor 5)
